# decreased vasoconstriction

Organism: Rattus norvegicus
Source: Rat Genome Database, Mammalian Phenotype annotations

reduced ability to constrict the nonstriated, involuntary muscle tissue of the blood vessels

Genes whose perturbation gives this phenotype (4):
- Dusp5 (dual specificity phosphatase 5): PMID:25397684
- Mc4r (melanocortin 4 receptor): PMID:24400148
- Add3 (adducin 3): PMID:32029431
- Slc6a4 (solute carrier family 6 member 4): PMID:18263707

Identifier: MP:0003026
Synonyms: decreased vascular smooth muscle contraction; reduced vascular smooth muscle contraction; reduced vasoconstriction
Parent terms: is a abnormal vasoconstriction; is a impaired smooth muscle contractility
